# regulation of protein targeting to vacuolar membrane

Organism: Rattus norvegicus
Source: Gene Ontology annotations
Aspect: biological process
Evidence codes: ISO sequence orthology

Any process that modulates the frequency, rate or extent of protein targeting to vacuolar membrane.

Genes annotated directly (1):
- Vamp7 (vesicle-associated membrane protein 7): acts upstream of or within, ISO

Identifier: GO:1900483
Parent terms: is a regulation of intracellular protein transport; is a regulation of protein targeting to membrane; is a regulation of vacuolar transport; is a regulation of protein localization to membrane
Regulates: regulates protein targeting to vacuolar membrane
